Disease: developmental and epileptic encephalopathy 97
Species: Homo sapiens
Database: Alliance of Genome Resources disease annotations
Description: A developmental and epileptic encephalopathy characterized by onset of seizures in the first months of life that has material basis in heterozygous mutation in the CELF2 gene on chromosome 10p14.
Identifier: DOID:0070383
Synonyms: DEE97; early infantile epileptic encephalopathy 97
Parent terms: is a autosomal dominant disease; is a developmental and epileptic encephalopathy
Evidence codes: IAGP association of genotype and phenotype

Associated genes (1):
- CELF2 (CUGBP Elav-like family member 2): implicated, IAGP
